Set: restless legs syndrome
Species: Homo sapiens
Database: Enrichr library OMIM Expanded
Set type: genes associated with a disease
Resource: http://www.omim.org/downloads

Genes (83):
TFAP2A CAV1 HNF1A HMGA2 RLS3 IQGAP1 CDK1 ARHGEF4 CXCR2 PPP2CA DRD2 PPARA TSHB ADORA2A GTF2B NFKB1 VIPR1 GNAQ CREBBP RLS5 AHR FUS JAK2 EGFR ADCY2
PTK2 IGF1R ADCY1 ADRB2 FOS GNAI2 POU2F1 PTGIR MEN1 ADCY5 PLAG1 GIPC1 TSHR AIP HSP90AA1 CDX2 SMAD1 APC HDAC2 PIK3R1 PTPRK THRA NR2F1 EP300 NHERF1
CEBPA RGS18 STAT3 ARNT GNAS RLS2 RLS4 HNF4A RELA DRD1 CGA NCOR2 CTNNB1 KPNA2 CTBP1 PRKACA OPRD1 PTPN13 CRHR1 PTPRU HNF1B CAV3 JAK1 LHCGR CSNK2A2
CREB1 AKAP13 RLS1 LHB CSNK2A1 AXIN2 BUB1 CCND1
